GO0006644 phospholipid metabolic process
Homo sapiens, miEAA, miRWalk GO mature

microRNAs (152):
hsa-let-7a-5p, hsa-let-7b-5p, hsa-let-7c-5p, hsa-let-7e-5p, hsa-let-7f-5p, hsa-let-7i-5p, hsa-miR-1-3p, hsa-miR-100-5p, hsa-miR-101-3p, hsa-miR-103a-3p, hsa-mir-106a, hsa-miR-106a-5p, hsa-mir-106b, hsa-miR-106b-3p, hsa-miR-106b-5p, hsa-miR-107, hsa-miR-10a-5p, hsa-miR-10b-5p, hsa-miR-122-5p, hsa-miR-1226-3p, hsa-miR-1229-3p, hsa-miR-124-3p, hsa-miR-125a-5p, hsa-miR-125b-5p, hsa-miR-126-3p,
hsa-miR-1260b, hsa-miR-128-3p, hsa-miR-1296-5p, hsa-miR-1301-3p, hsa-miR-130a-3p, hsa-miR-130b-3p, hsa-miR-132-3p, hsa-miR-133a-3p, hsa-miR-138-5p, hsa-miR-140-3p, hsa-miR-140-5p, hsa-miR-141-3p, hsa-miR-142-3p, hsa-miR-144-3p, hsa-miR-145-5p, hsa-miR-146b-5p, hsa-miR-148b-3p, hsa-miR-149-5p, hsa-miR-153-3p, hsa-miR-155-5p, hsa-miR-15a-5p, hsa-miR-15b-5p, hsa-miR-16-5p, hsa-miR-17-5p, hsa-miR-181a-5p,
hsa-miR-181b-5p, hsa-miR-181c-5p, hsa-miR-181d-5p, hsa-miR-182-5p, hsa-miR-183-5p, hsa-miR-184, hsa-miR-186-5p, hsa-miR-18a-3p, hsa-miR-18a-5p, hsa-miR-191-5p, hsa-miR-192-5p, hsa-miR-193b-3p, hsa-miR-19a-3p, hsa-miR-19b-3p, hsa-miR-200a-3p, hsa-miR-200b-3p, hsa-miR-200c-3p, hsa-miR-205-5p, hsa-miR-20a-5p, hsa-miR-21-5p, hsa-miR-210-3p, hsa-miR-2116-3p, hsa-miR-214-3p, hsa-miR-215-5p, hsa-miR-216a-5p,
hsa-miR-217-5p, hsa-miR-218-5p, hsa-miR-22-3p, hsa-miR-221-3p, hsa-miR-222-3p, hsa-miR-224-5p, hsa-miR-23a-3p, hsa-miR-23b-3p, hsa-miR-24-3p, hsa-miR-26a-5p, hsa-miR-26b-5p, hsa-miR-27a-3p, hsa-miR-27b-3p, hsa-miR-296-3p, hsa-miR-29a-3p, hsa-miR-29b-3p, hsa-miR-29c-3p, hsa-miR-30a-5p, hsa-miR-30b-5p, hsa-miR-30c-2-3p, hsa-miR-30c-5p, hsa-miR-32-5p, hsa-miR-320a-3p, hsa-miR-320b, hsa-miR-324-3p,
hsa-miR-324-5p, hsa-miR-326, hsa-miR-328-3p, hsa-miR-330-3p, hsa-miR-331-3p, hsa-miR-335-5p, hsa-miR-338-3p, hsa-miR-339-5p, hsa-miR-33a-5p, hsa-miR-340-5p, hsa-miR-342-3p, hsa-miR-346, hsa-miR-34a-5p, hsa-miR-374b-5p, hsa-miR-375-3p, hsa-miR-376a-3p, hsa-miR-378a-3p, hsa-miR-378a-5p, hsa-miR-421, hsa-miR-423-3p, hsa-miR-423-5p, hsa-miR-425-5p, hsa-miR-429, hsa-miR-449c-5p, hsa-miR-455-3p,
hsa-miR-484, hsa-miR-494-3p, hsa-miR-503-5p, hsa-miR-505-5p, hsa-miR-519a-3p, hsa-miR-519c-3p, hsa-miR-519d-3p, hsa-miR-589-5p, hsa-miR-615-3p, hsa-miR-625-5p, hsa-miR-652-3p, hsa-miR-671-5p, hsa-miR-7-5p, hsa-miR-744-5p, hsa-miR-769-3p, hsa-miR-769-5p, hsa-miR-877-3p, hsa-miR-877-5p, hsa-miR-9-5p, hsa-miR-92a-3p, hsa-miR-92b-3p, hsa-miR-93-3p, hsa-miR-93-5p, hsa-miR-941, hsa-miR-98-5p,
hsa-miR-99a-5p, hsa-miR-99b-5p
